Relations of Homo sapiens ETFA in curated interaction databases, through Pathway Commons

ETFA interacts with AARS2 (BioGRID) [PMID 34079125]; ABAT (BioGRID) [PMID 31536960, 35831314]; ACAD9 (BioGRID) [PMID 32877691]; ACADM (BioGRID) [PMID 26344197]; ACE2 (BioGRID) [PMID 36057605]; ACSS3 (BioGRID) [PMID 35831314]; ACTA2 (BioGRID) [PMID 33961781]; AGR2 (BioGRID) [PMID 30575818]; AIF1L (BioGRID) [PMID 35831314]; AIFM1 (IntAct/BioGRID) [PMID 29568061, 34079125]; AK2 (BioGRID) [PMID 31536960]; AKAP1 (BioGRID) [PMID 34079125]; AKR1C2 (BioGRID) [PMID 35831314]; ALDH1B1 (BioGRID) [PMID 26344197]; ALDOC (BioGRID) [PMID 31536960]; ANAPC2 (BioGRID) [PMID 34079125]; ANKRD55 (BioGRID) [PMID 31620119]; ANLN (BioGRID) [PMID 31586073]; APMAP (BioGRID) [PMID 26344197]; ARF1 (BioGRID) [PMID 26344197]; ARF4 (BioGRID) [PMID 26344197]; ARF5 (BioGRID) [PMID 26344197]; ARL8B (BioGRID) [PMID 26344197]; ATG101 (IntAct/BioGRID) [PMID 20562859]; ATG5 (BioGRID) [PMID 33024031].
ETFA interacts with ATP5F1A (BioGRID) [PMID 26344197, 27499296]; ATP5F1C (BioGRID) [PMID 26344197]; AUH (BioGRID) [PMID 32877691]; AURKAIP1 (IntAct/BioGRID) [PMID 29568061]; BAG1 (BioGRID) [PMID 34428256]; BAG3 (BioGRID) [PMID 22863883]; BAP1 (BioGRID) [PMID 35446349]; BCAT2 (BioGRID) [PMID 26344197]; BIRC3 (BioGRID) [PMID 30948266]; C1QBP (BioGRID) [PMID 32877691]; C8orf82 (IntAct/BioGRID) [PMID 26186194, 28514442, 32877691, 33961781]; CANX (BioGRID) [PMID 26344197]; CCDC8 (BioGRID) [PMID 24711643]; CCDC90B (BioGRID) [PMID 32877691]; CCNF (BioGRID) [PMID 33729478, 36114006]; CCT3 (BioGRID) [PMID 26344197]; CDC42 (IntAct/BioGRID) [PMID 18230642, 18624398]; CDK7 (BioGRID) [PMID 36042349]; CFTR (IntAct) [PMID 26618866, 35156780, 36012204]; CHMP4B (BioGRID) [PMID 31586073]; CIT (BioGRID) [PMID 31586073]; CLEC4E (BioGRID) [PMID 34709727]; CLPP (BioGRID) [PMID 32628020]; CMPK1 (BioGRID) [PMID 26344197]; COQ2 (IntAct/BioGRID) [PMID 29128334].
ETFA interacts with COQ6 (BioGRID) [PMID 27499296]; COX14 (IntAct/BioGRID) [PMID 29568061]; COX15 (IntAct/BioGRID) [PMID 29128334, 32877691]; COX4I1 (IntAct/BioGRID) [PMID 29568061, 34079125]; COX8A (BioGRID) [PMID 34079125]; CRYZ (BioGRID) [PMID 31536960, 32877691]; CS (BioGRID) [PMID 32877691, 34079125]; CTSD (BioGRID) [PMID 26344197]; CUL3 (BioGRID) [PMID 35563538]; CUL7 (BioGRID) [PMID 24711643]; DCAF11 (BioGRID) [PMID 37689310]; DDA1 (IntAct/BioGRID) [PMID 20562859]; DDX39A (BioGRID) [PMID 26344197]; DDX39B (BioGRID) [PMID 26344197]; DDX6 (BioGRID) [PMID 31536960]; DHFR2 (BioGRID) [PMID 34079125]; DHX30 (BioGRID) [PMID 32877691]; DLD (IntAct/BioGRID) [PMID 29128334]; DNAJA2 (BioGRID) [PMID 33957083]; DNAJA3 (BioGRID) [PMID 33957083]; DNAJC15 (BioGRID) [PMID 33957083]; DNAJC19 (BioGRID) [PMID 33957083]; DNAJC7 (BioGRID) [PMID 33957083]; DPF2 (BioGRID) [PMID 28533407]; DUSP28 (BioGRID) [PMID 28675297].
ETFA interacts with DUSP3 (BioGRID) [PMID 35831314]; DYNLT1 (BioGRID) [PMID 26638075]; ECT2 (BioGRID) [PMID 31586073]; EHD4 (BioGRID) [PMID 30833792]; EIF1B (IntAct) [PMID 17353931]; EIF2S2 (BioGRID) [PMID 26186194]; EIF6 (BioGRID) [PMID 34079125]; ELF3 (IntAct) [PMID 17353931]; EMC1 (BioGRID) [PMID 27342126]; EPS8 (BioGRID) [PMID 33961781]; ESR2 (BioGRID) [PMID 29509190]; ETFB (BIND/IntAct/DIP/BioGRID) [PMID 8962055, 15159392, 22939629, 26186194, 26344197, 28514442 and 3 more]; ETFRF1 (IntAct/BioGRID) [PMID 26186194, 27499296, 28514442, 33961781]; EXD2 (BioGRID) [PMID 32877691]; EXOSC4 (IntAct/BioGRID) [PMID 26496610]; EZH2 (BioGRID) [PMID 36517590]; FASTKD2 (BioGRID) [PMID 32877691]; FASTKD3 (IntAct/BioGRID) [PMID 20869947, 32877691]; FASTKD5 (BioGRID) [PMID 32877691]; FBXL17 (BioGRID) [PMID 31560077]; FGD5 (BioGRID) [PMID 33762435]; FHIP2B (IntAct) [PMID 34882091]; FKBP3 (BioGRID) [PMID 31536960]; FTSJ1 (IntAct) [PMID 17353931]; GALE (BioGRID) [PMID 26344197].
ETFA interacts with GATD3 (BioGRID) [PMID 32877691]; GFM1 (BioGRID) [PMID 32877691]; GFM2 (BioGRID) [PMID 32877691]; GLS (BioGRID) [PMID 26186194]; GPX4 (BioGRID) [PMID 26344197]; GRHPR (BioGRID) [PMID 26344197]; GRSF1 (BioGRID) [PMID 29395067, 32877691]; GSTO1 (BioGRID) [PMID 31536960]; HADH (BioGRID) [PMID 26344197]; HADHA (BioGRID) [PMID 22939629]; HAGH (BioGRID) [PMID 35831314]; HDAC5 (BioGRID) [PMID 21081666]; HERC2 (BioGRID) [PMID 26344197]; HINT2 (BioGRID) [PMID 31536960, 32877691]; HMGCL (BioGRID) [PMID 35831314]; HNRNPD (IntAct/BioGRID) [PMID 26496610]; HRAS (IntAct) [PMID 30194290]; HSCB (IntAct/BioGRID) [PMID 24606901, 28380382, 33957083]; HSD17B12 (BioGRID) [PMID 26344197]; HSPA1A (BioGRID) [PMID 32687490]; HSPA1B (BioGRID) [PMID 32687490]; HSPA7 (BioGRID) [PMID 32687490]; HSPA8 (IntAct/BioGRID) [PMID 29568061]; HSPA9 (BioGRID) [PMID 33957083]; HSPB2 (IntAct/BioGRID) [PMID 26465331].
ETFA interacts with HSPD1 (IntAct/BioGRID) [PMID 29568061]; IDH3A (BioGRID) [PMID 26344197]; IKBKE (IntAct) [PMID 17353931]; IMMP2L (IntAct/BioGRID) [PMID 31617661]; IRAK1 (IntAct/BioGRID) [PMID 32707033]; IVD (BioGRID) [PMID 27499296]; JUN (IntAct) [PMID 25609649]; KHSRP (BioGRID) [PMID 35831314]; KIF14 (BioGRID) [PMID 31586073]; KIF20A (BioGRID) [PMID 31586073]; KIF23 (BioGRID) [PMID 31586073]; KRAS (IntAct) [PMID 30194290]; KYNU (BioGRID) [PMID 26344197]; LAMTOR1 (BioGRID) [PMID 34079125]; LCK (BioGRID) [PMID 34079125]; LDHA (BioGRID) [PMID 26344197]; LDHAL6A (BioGRID) [PMID 26344197]; LDHB (BioGRID) [PMID 26344197]; LRPPRC (BioGRID) [PMID 32877691]; LRRK2 (IntAct) [PMID 31046837]; MALAT1 (BioGRID) [PMID 28973437]; MAP2K2 (IntAct/BioGRID) [PMID 32707033]; MAP3K7 (IntAct/BioGRID) [PMID 32707033]; MAPT (IntAct) [PMID 35063084]; MAX (BIND) [PMID 12808131].
ETFA interacts with MCC (IntAct) [PMID 17353931]; MCU (BioGRID) [PMID 32877691]; MCUB (BioGRID) [PMID 32877691]; MCUR1 (BioGRID) [PMID 32877691]; MDH2 (BioGRID) [PMID 32877691]; METTL15 (BioGRID) [PMID 32877691]; METTL17 (BioGRID) [PMID 32877691]; MGST3 (IntAct) [PMID 29568061]; MPG (IntAct) [PMID 17353931]; MRM1 (BioGRID) [PMID 29568061]; MRPL11 (BioGRID) [PMID 32877691]; MRPL58 (IntAct/BioGRID) [PMID 20186120, 32877691]; MRPS12 (BioGRID) [PMID 32877691]; MRPS26 (BioGRID) [PMID 32877691]; MRRF (BioGRID) [PMID 32877691]; MTCH2 (BioGRID) [PMID 32877691]; MTERF3 (BioGRID) [PMID 32877691]; MTG1 (BioGRID) [PMID 32877691]; MTG2 (BioGRID) [PMID 32877691]; MTIF2 (BioGRID) [PMID 32877691]; MTIF3 (BioGRID) [PMID 32877691]; MTNAP1 (BioGRID) [PMID 32877691]; MTRES1 (BioGRID) [PMID 32877691]; MTRF1 (BioGRID) [PMID 32877691]; MTRF1L (BioGRID) [PMID 32877691].
ETFA interacts with MTRFR (BioGRID) [PMID 32877691]; MYC (BIND/IntAct/BioGRID) [PMID 12808131, 17314511]; NAA40 (BioGRID) [PMID 33916271]; NAMPT (BioGRID) [PMID 30833792]; NAPA (BioGRID) [PMID 30833792]; NDUFAB1 (BioGRID) [PMID 26186194, 33961781]; NDUFS3 (BioGRID) [PMID 27499296]; NFKB1 (IntAct) [PMID 25609649]; NGRN (BioGRID) [PMID 32877691]; NIN (BioGRID) [PMID 28718761]; NIT1 (BioGRID) [PMID 26344197]; NNT (BioGRID) [PMID 26186194]; NR2C2 (BioGRID) [PMID 30463901]; NR3C1 (BioGRID) [PMID 31182584]; NRAS (IntAct/BioGRID) [PMID 30194290]; NRP1 (BioGRID) [PMID 34709727]; NTRK1 (BioGRID) [PMID 25921289]; NUP210 (BioGRID) [PMID 26344197]; OTC (BioGRID) [PMID 32877691]; PAFAH1B1 (BioGRID) [PMID 37689310]; PAICS (BioGRID) [PMID 26344197]; PCMT1 (BioGRID) [PMID 26344197]; PDHA1 (BioGRID) [PMID 34079125]; PDK1 (IntAct/BioGRID) [PMID 29568061]; PEF1 (BioGRID) [PMID 26344197].
ETFA interacts with PGD (BioGRID) [PMID 31536960]; PGM2 (BioGRID) [PMID 35831314]; PHB2 (BioGRID) [PMID 34079125]; PHGDH (BioGRID) [PMID 36147463]; PIK3R1 (BioGRID) [PMID 26839216]; PLEKHA4 (BioGRID) [PMID 31091453]; PMAIP1 (BioGRID) [PMID 32913203]; PMPCA (BioGRID) [PMID 32877691]; PMPCB (BioGRID) [PMID 32877691]; PPIA (BioGRID) [PMID 31536960, 35831314]; PPIF (BioGRID) [PMID 31536960]; PPP6C (BioGRID) [PMID 27684187]; PPP6R3 (BioGRID) [PMID 22863883]; PRKAB1 (IntAct) [PMID 17353931]; PRKAR1B (BioGRID) [PMID 33961781]; PRKD2 (IntAct/BioGRID) [PMID 32707033]; PRKN (BioGRID) [PMID 35256949]; PRPH (BioGRID) [PMID 34079125]; PSEN1 (BioGRID) [PMID 10527805]; RAB1A (BioGRID) [PMID 26344197]; RAB1B (BioGRID) [PMID 26344197]; RAB2A (BioGRID) [PMID 26344197]; RAB5B (BioGRID) [PMID 26344197]; RAB5C (BioGRID) [PMID 26344197]; RAB6A (BioGRID) [PMID 26344197].
ETFA interacts with RAB6B (BioGRID) [PMID 26344197]; RAF1 (BioGRID) [PMID 36244648]; RBM39 (BioGRID) [PMID 28302793]; RDH13 (BioGRID) [PMID 26344197]; RHOA (BioGRID) [PMID 31871319]; RHOG (BioGRID) [PMID 31871319]; RMND1 (BioGRID) [PMID 32877691]; RPL31 (BioGRID) [PMID 34079125]; RPUSD3 (BioGRID) [PMID 32877691]; RPUSD4 (BioGRID) [PMID 32877691]; SCO1 (IntAct/BioGRID) [PMID 29568061]; SFXN1 (IntAct/BioGRID) [PMID 29568061, 34079125]; SGTB (IntAct/BioGRID) [PMID 26496610]; SH3BGRL (BioGRID) [PMID 35831314]; SIRT4 (IntAct) [PMID 25525879]; SLC16A11 (IntAct) [PMID 28666119]; SLC25A12 (BioGRID) [PMID 32877691]; SLC25A28 (BioGRID) [PMID 30833792]; SLIRP (BioGRID) [PMID 32877691]; SMS (IntAct/BioGRID) [PMID 26496610]; SNAI1 (BioGRID) [PMID 29331416]; SOAT1 (IntAct/BioGRID) [PMID 29128334]; SORD (BioGRID) [PMID 22939629]; SPOP (BioGRID) [PMID 32905556]; SPRTN (BioGRID) [PMID 33567341].
ETFA interacts with SSBP1 (BioGRID) [PMID 32877691]; STYX (BioGRID) [PMID 28675297]; SUCLA2 (BioGRID) [PMID 26344197]; SUCLG2 (BioGRID) [PMID 26344197]; SURF1 (BioGRID) [PMID 32877691]; TACO1 (BioGRID) [PMID 32877691]; TAF1 (BIND) [PMID 12808131]; TAGLN (BioGRID) [PMID 35831314]; TBRG4 (BioGRID) [PMID 32877691]; TCTE1 (IntAct) [PMID 26638075]; TEFM (BioGRID) [PMID 32877691]; TENT5C (BioGRID) [PMID 32963011]; TFAM (BioGRID) [PMID 32877691]; TIGAR (BioGRID) [PMID 35831314]; TIPARP (BioGRID) [PMID 35439318]; TMEM70 (BioGRID) [PMID 32877691]; TMPRSS2 (BioGRID) [PMID 34709727]; TMPRSS4 (BioGRID) [PMID 34709727]; TNIP2 (BioGRID) [PMID 27609421]; TOMM20 (IntAct/BioGRID) [PMID 29568061]; TOP3B (BioGRID) [PMID 34709727]; TPM1 (BioGRID) [PMID 22863883]; TRAF6 (IntAct) [PMID 17353931]; TRAP1 (BioGRID) [PMID 34079125]; TRIM25 (BioGRID) [PMID 29117863].
ETFA interacts with TRIM67 (BioGRID) [PMID 36215168]; TRMT61B (IntAct/BioGRID) [PMID 29568061]; TRUB2 (BioGRID) [PMID 32877691]; TSFM (BioGRID) [PMID 32877691]; TUFM (BioGRID) [PMID 32877691]; UBA5 (IntAct/BioGRID) [PMID 20562859]; UBE2O (BioGRID) [PMID 36273042]; UBE2V2 (BioGRID) [PMID 31536960]; UFC1 (BioGRID) [PMID 26344197]; UNC93B1 (BioGRID) [PMID 30833792]; UQCRC2 (BioGRID) [PMID 26344197]; VCP (BioGRID) [PMID 35562734]; VDAC1 (IntAct/BioGRID) [PMID 29128334]; VHL (BioGRID) [PMID 35205757]; VIRMA (BioGRID) [PMID 29507755]; VWA8 (BioGRID) [PMID 32877691]; WDR5 (BioGRID) [PMID 33022573]; YKT6 (BioGRID) [PMID 26344197]; ZRANB1 (BioGRID) [PMID 35944360]; ZYX (BioGRID) [PMID 34079125].
ETFA is affected by FAD(3-) (IntAct) [PMID 8525056, 8962055, 14681455, 17941859, 25416781]; adenosine 5'-monophosphate(2-) (IntAct) [PMID 8525056, 8962055, 14681455, 17941859, 25416781].
ETFA is in a complex with ETFB (IntAct) [PMID 8525056, 8962055, 14681455, 17941859, 25416781].